3-oxo-5-alpha-steroid 4-dehydrogenase activity (GO:0003865)
Homo sapiens, miEAA, GO Annotations indirect mature

microRNAs (87):
- hsa-miR-100-5p
- hsa-miR-1206
- hsa-miR-1233-5p
- hsa-miR-1238-5p
- hsa-miR-1255a
- hsa-miR-1255b-5p
- hsa-miR-1266-3p
- hsa-miR-127-5p
- hsa-miR-1470
- hsa-miR-147a
- hsa-miR-148a-5p
- hsa-miR-1827
- hsa-miR-185-5p
- hsa-miR-192-5p
- hsa-miR-205-5p
- hsa-miR-2116-5p
- hsa-miR-214-3p
- hsa-miR-215-5p
- hsa-miR-219a-2-3p
- hsa-miR-22-5p
- hsa-miR-26b-3p
- hsa-miR-28-5p
- hsa-miR-298
- hsa-miR-30c-1-3p
- hsa-miR-30c-2-3p
- hsa-miR-3121-5p
- hsa-miR-3139
- hsa-miR-3611
- hsa-miR-3619-5p
- hsa-miR-3664-5p
- hsa-miR-3928-5p
- hsa-miR-3929
- hsa-miR-412-3p
- hsa-miR-4261
- hsa-miR-4287
- hsa-miR-4306
- hsa-miR-4478
- hsa-miR-4481
- hsa-miR-4496
- hsa-miR-4524a-3p
- hsa-miR-4644
- hsa-miR-4649-3p
- hsa-miR-4667-3p
- hsa-miR-4677-5p
- hsa-miR-4685-3p
- hsa-miR-4691-5p
- hsa-miR-4745-5p
- hsa-miR-4758-5p
- hsa-miR-4797-5p
- hsa-miR-485-5p
- hsa-miR-5010-3p
- hsa-miR-5088-3p
- hsa-miR-516a-3p
- hsa-miR-516b-3p
- hsa-miR-5187-5p
- hsa-miR-5193
- hsa-miR-5690
- hsa-miR-574-5p
- hsa-miR-6165
- hsa-miR-660-3p
- hsa-miR-665
- hsa-miR-6729-3p
- hsa-miR-6731-5p
- hsa-miR-6746-5p
- hsa-miR-6749-3p
- hsa-miR-6754-3p
- hsa-miR-6757-5p
- hsa-miR-6771-5p
- hsa-miR-6778-5p
- hsa-miR-6788-5p
- hsa-miR-6792-3p
- hsa-miR-6793-3p
- hsa-miR-6806-3p
- hsa-miR-6818-5p
- hsa-miR-6837-3p
- hsa-miR-6853-3p
- hsa-miR-6867-5p
- hsa-miR-6878-5p
- hsa-miR-6884-5p
- hsa-miR-708-5p
- hsa-miR-7160-5p
- hsa-miR-7162-5p
- hsa-miR-759
- hsa-miR-761
- hsa-miR-7977
- hsa-miR-8085
- hsa-miR-873-5p
